Gene list: PMC7377892-aging-12-103384-s003..xlsx-UP-wound healing-Gene Name
Species: Homo sapiens
Database: Enrichr library Rummagene signatures
Study: PMC7377892
Set type: gene sets mined from supplementary tables of open-access papers
Resource: https://rummagene.com/

Labelled up (29):
TIMP1, MATN2, DCN, CDH2, ANXA5, EXT1, LOXL2, COL4A1, POSTN, COL1A2, SERPINH1, PROCR, COL12A1, CTHRC1, SERPINE2, RPS7, INHBA, PLOD1, LGALS1, CCN1, COL6A1, COL3A1, MYL9, SERPINE1, NRP1,
COL4A2, PDGFD, MYH9, MMP14
